familial erythrocytosis 2
Xenopus tropicalis, Alliance of Genome Resources disease annotations

A primary polycythemia that has material basis in homozygous or compound heterozygous mutation in the VHL gene (608537) on chromosome 3p25.

Identifier: DOID:0060474
Synonyms: autosomal recessive benign erythrocytosis; Chuvash erythromatosis; Chuvash polycythemia; Chuvash type polycythemia; ECYT2; familial erythrocytosis 2, autosomal recessive
Parent terms: is a autosomal recessive disease; is a primary polycythemia
Evidence codes: IEA electronic annotation

Associated genes (1):
- vhl (von Hippel-Lindau tumor suppressor): implicated via orthology, IEA based on VHL (Hsa), Vhl (Mmu), vhl (Dre)
